# box H/ACA telomerase RNP complex

Organism: Gallus gallus
Source: Gene Ontology annotations
Aspect: cellular component
Evidence codes: IEA electronic annotation

A box H/ACA ribonucleoprotein complex that contains the RNA component of vertebrate telomerase, the enzyme essential for the replication of chromosome termini in most eukaryotes. This ribonucleoprotein complex is a structural box H/ACA RNP, which does not have the catalytic pseudouridylation function shared by the majority of H/ACA RNPs present in the cell.

Genes annotated directly (1):
- DKC1 (dyskerin pseudouridine synthase 1): part of, IEA

Identifier: GO:0090661
Parent terms: is a box H/ACA RNP complex; is a nuclear protein-containing complex; part of telomerase holoenzyme complex
